fructose 1,6-bisphosphate 1-phosphatase activity
Candidozyma auris, Gene Ontology annotations

Catalysis of the reaction: D-fructose 1,6-bisphosphate + H2O = D-fructose 6-phosphate + phosphate.

Identifier: GO:0042132
Parent terms: is a sugar-phosphatase activity
Aspect: molecular function
Evidence codes: IEA electronic annotation

Genes annotated directly (1):
- CJI97_005247: enables, IEA
